Disease: neuronal ceroid lipofuscinosis 13
Species: Mus musculus
Database: Alliance of Genome Resources disease annotations
Description: A neuronal ceroid lipofuscinosis that is characterized by autosomal recessive inheritance with adult onset of progressive cognitive decline and motor dysfunction leading to dementia and often early death and has material basis in homozygous or compound heterozygous mutation in the CTSF gene on chromosome 11q13.
Identifier: DOID:0110727
Synonyms: CLN13; CTSF-RELATED CONDITION; neuronal ceroid lipofuscinosis 13 Kufs type
Parent terms: is a autosomal recessive disease; is a neuronal ceroid lipofuscinosis
Evidence codes: IEA electronic annotation

Associated genes (1):
- Ctsf (cathepsin F): implicated via orthology, IEA based on CTSF (Hsa)
